Positive Regulation of DNA-templated Transcription Initiation (GO:2000144)
Homo sapiens, Enrichr library GO Biological Process 2026

Set type: genes annotated to a Gene Ontology biological process
Resource: http://www.geneontology.org/

Genes (63):
- TAF2 (TATA-box binding protein associated factor 2)
- TAF4B (TATA-box binding protein associated factor 4b)
- TAF11 (TATA-box binding protein associated factor 11)
- MED22 (mediator complex subunit 22)
- MED11 (mediator complex subunit 11)
- ZNHIT1 (zinc finger HIT-type containing 1)
- MED10 (mediator complex subunit 10)
- TBP (TATA-box binding protein)
- MED9 (mediator complex subunit 9)
- TWIST1 (twist family bHLH transcription factor 1)
- TAF12 (TATA-box binding protein associated factor 12)
- NME2 (NME/NM23 nucleoside diphosphate kinase 2)
- PAXIP1 (PAX interacting protein 1)
- KAT8 (lysine acetyltransferase 8)
- TAF5 (TATA-box binding protein associated factor 5)
- MITF (melanocyte inducing transcription factor)
- MED28 (mediator complex subunit 28)
- MED24 (mediator complex subunit 24)
- SRF (serum response factor)
- SETX (senataxin)
- MED6 (mediator complex subunit 6)
- TAF3 (TATA-box binding protein associated factor 3)
- MED26 (mediator complex subunit 26)
- MED12 (mediator complex subunit 12)
- MED8 (mediator complex subunit 8)
- MED1 (mediator complex subunit 1)
- DHX36 (DEAH-box helicase 36)
- BCLAF1 (BCL2 associated transcription factor 1)
- PIAS1 (protein inhibitor of activated STAT 1)
- MED14 (mediator complex subunit 14)
- MED31 (mediator complex subunit 31)
- NKX2-5 (NK2 homeobox 5)
- RPS3 (ribosomal protein S3)
- TAF9 (TATA-box binding protein associated factor 9)
- TAF7 (TATA-box binding protein associated factor 7)
- MED18 (mediator complex subunit 18)
- CEBPA (CCAAT enhancer binding protein alpha)
- MED17 (mediator complex subunit 17)
- MED16 (mediator complex subunit 16)
- GTF2A2 (general transcription factor IIA subunit 2)
- HNF1B (HNF1 homeobox B)
- MED21 (mediator complex subunit 21)
- HNF1A (HNF1 homeobox A)
- MED30 (mediator complex subunit 30)
- TAF4 (TATA-box binding protein associated factor 4)
- JUN (Jun proto-oncogene, AP-1 transcription factor subunit)
- MED13 (mediator complex subunit 13)
- TAF1 (TATA-box binding protein associated factor 1)
- TAF8 (TATA-box binding protein associated factor 8)
- MED23 (mediator complex subunit 23)
- GTF2A1 (general transcription factor IIA subunit 1)
- MED25 (mediator complex subunit 25)
- FOSL1 (FOS like 1, AP-1 transcription factor subunit)
- MED20 (mediator complex subunit 20)
- MED7 (mediator complex subunit 7)
- TAF13 (TATA-box binding protein associated factor 13)
- TAF10 (TATA-box binding protein associated factor 10)
- TAF6 (TATA-box binding protein associated factor 6)
- MED4 (mediator complex subunit 4)
- MED19 (mediator complex subunit 19)
- MED29 (mediator complex subunit 29)
- MED27 (mediator complex subunit 27)
- MED15 (mediator complex subunit 15)
